'de novo' NAD+ biosynthetic process from L-tryptophan
Caenorhabditis elegans, Gene Ontology annotations

The chemical reactions and pathways resulting in the formation of nicotinamide adenine dinucleotide (NAD+), beginning with the catabolism of L-tryptophan into the precursor quinolinate. NAD+ is a coenzyme that interconverts with its reduced form, NADH, in many redox and catabolic reactions.

Identifier: GO:0034354
Synonyms: 'de novo' NAD biosynthetic process from L-tryptophan
Parent terms: is a aromatic amino acid metabolic process; is a NAD+ biosynthetic process; is a indole-containing compound metabolic process; is a proteinogenic amino acid metabolic process
Aspect: biological process
Evidence codes: IBA biological aspect of ancestor; IEA electronic annotation

Genes annotated directly (4):
- kynu-1 (Kynureninase): involved in, IEA
- kmo-1 (Kynurenine 3-monooxygenase): involved in, IEA
- haao-1 (3-hydroxyanthranilate 3,4-dioxygenase): involved in, IBA; IEA
- qns-1 (Glutamine-dependent NAD(+) synthetase;NAD/GMP synthase domain-containing protein): involved in, IBA
